TETRAETHYLENE GLYCOL
Homo sapiens, DSigDB

Evidence: PubChem bioassay activity

Targets (1):
- PPARG (peroxisome proliferator activated receptor gamma): Ratio Potency (uM) 0.210892 uM
